Organism: Drosophila melanogaster
Source: Alliance of Genome Resources disease annotations
Evidence codes: IEA electronic annotation

Associated genes (1):
- HtrA2 (HTRA2-related serine protease): implicated via orthology, IEA based on HTRA1 (Hsa)

Further genes annotated to more specific terms (2):
alpha-Cat, MAPk-Ak2

Disease: patterned macular dystrophy
A macular degeneration characterized by abnormal accumulation of lipofuscin in the retinal pigment epithelium in a distinct pattern, patterns include; reticular ('fishnet-like'), macroreticular ('spider-shaped'), and butterfly-shaped.
Identifier: DOID:0060863
Synonyms: butterfly dystrophy of retinal pigment epithelium; butterfly-shaped pigmentary macular dystrophy; butterfly-shaped pigment dystrophy of the fovea; patterned dystrophy of retinal pigment epithelium
Parent terms: is a dystrophies primarily involving the retinal pigment epithelium; is a macular degeneration
Child terms with annotated genes: patterned macular dystrophy 2 (1); patterned macular dystrophy 3 (1)
